Organism: Homo sapiens
Source: Harmonizome dataset Pathway Commons Protein-Protein Interactions
Set type: interacting protein
Association: protein-protein associations from low-throughput or high-throughput protein-protein interaction data
Measurement: association by data aggregation

Genes (9):
EGFR, NEDD4, SMURF1, NEDD4L, MAVS, SLC11A2, UBC, PTEN, HNF4A

Gene set: NDFIP1
Nedd4 family interacting protein 1. The protein encoded by this gene belongs to a small group of evolutionarily conserved proteins with three transmembrane domains. It is a potential target for ubiquitination by the Nedd4 family of proteins. This protein is thought to be part of a family of integral Golgi membrane proteins. [provided by RefSeq, Jul 2008] (NCBI Entrez Gene Database, 80762)
Link: http://www.ncbi.nlm.nih.gov/gene/80762
